neuritis
Danio rerio, Alliance of Genome Resources disease annotations

A general term indicating inflammation of a peripheral or cranial nerve. Clinical manifestation may include PAIN; PARESTHESIAS; PARESIS; or HYPESTHESIA.

Identifier: DOID:1803
Synonyms: neuritides; Peripheral Neuritides; Peripheral Neuritis; Polyneuritides; Polyneuritis; Sensory Neuritides
Parent terms: is a peripheral nervous system disease; is a neuropathy; is a Inflammation
Child terms with annotated genes: mononeuritis (175); brachial plexus neuritis (2)
Evidence codes: IEA electronic annotation

Associated genes (48):
- anxa1a (annexin A1a): marker via orthology, IEA based on Anxa1 (Rno)
- anxa1b (annexin A1b): marker via orthology, IEA based on Anxa1 (Rno)
- anxa1c (annexin A1c): marker via orthology, IEA based on Anxa1 (Rno)
- anxa1d (annexin A1d): marker via orthology, IEA based on Anxa1 (Rno)
- appa (amyloid beta precursor protein a): implicated via orthology, IEA based on App (Rno)
- appb (amyloid beta precursor protein b): implicated via orthology, IEA based on App (Rno)
- cav1 (caveolin 1): marker via orthology, IEA based on Cav1 (Rno)
- cd40 (CD40 molecule, TNF receptor superfamily member 5): marker via orthology, IEA based on Cd40 (Rno)
- cd40lg (CD40 ligand): marker via orthology, IEA based on Cd40lg (Rno)
- cd59a (CD59 molecule (CD59 blood group) a): marker via orthology, IEA based on Cd59b (Rno)
- dcc (DCC netrin 1 receptor): marker via orthology, IEA based on Dcc (Rno)
- dhodh (dihydroorotate dehydrogenase): implicated via orthology, IEA based on Dhodh (Rno)
- epas1a (endothelial PAS domain protein 1a): marker via orthology, IEA based on Epas1 (Rno)
- epas1b (endothelial PAS domain protein 1b): marker via orthology, IEA based on Epas1 (Rno)
- epoa (erythropoietin a): marker via orthology, IEA based on Epo (Rno)
- epob (erythropoietin b): marker via orthology, IEA based on Epo (Rno)
- foxp3a (forkhead box P3a): marker via orthology, IEA based on Foxp3 (Rno)
- foxp3b (forkhead box P3b): marker via orthology, IEA based on Foxp3 (Rno)
- hif1aa (hypoxia inducible factor 1 subunit alpha a): marker via orthology, IEA based on Hif1a (Rno)
- hif1ab (hypoxia inducible factor 1 subunit alpha b): marker via orthology, IEA based on Hif1a (Rno)
- hmgcra (3-hydroxy-3-methylglutaryl-CoA reductase a): implicated via orthology, IEA based on Hmgcr (Rno)
- hmgcrb (3-hydroxy-3-methylglutaryl-CoA reductase b): implicated via orthology, IEA based on Hmgcr (Rno)
- ifnphi2 (interferon phi 2): implicated via orthology, IEA based on Ifnb1 (Rno)
- ifnphi3 (interferon phi 3): implicated via orthology, IEA based on Ifnb1 (Rno)
- il17a/f1 (interleukin 17a/f1): marker via orthology, IEA based on Il17a (Rno)
- il17a/f2 (interleukin 17a/f2): marker via orthology, IEA based on Il17a (Rno)
- il17a/f3 (interleukin 17a/f3): marker via orthology, IEA based on Il17a (Rno)
- il1b (interleukin 1, beta): marker via orthology, IEA based on Il1b (Rno)
- ly97.2 (lymphocyte antigen 97, tandem duplicate 2): marker via orthology, IEA based on Cd59b (Rno)
- ly97.3 (lymphocyte antigen 97, tandem duplicate 3): marker via orthology, IEA based on Cd59b (Rno)
- mmp20a (matrix metallopeptidase 20a (enamelysin)): marker via orthology, IEA based on Mmp7 (Rno)
- mmp9 (matrix metallopeptidase 9): marker via orthology, IEA based on Mmp9 (Rno)
- nos2a (nitric oxide synthase 2a, inducible): marker via orthology, IEA based on Nos2 (Rno)
- nos2b (nitric oxide synthase 2b, inducible): marker via orthology, IEA based on Nos2 (Rno)
- ptgs1 (prostaglandin-endoperoxide synthase 1): marker via orthology, IEA based on Ptgs1 (Rno)
- ptgs2a (prostaglandin-endoperoxide synthase 2a): marker via orthology, IEA based on Ptgs2 (Rno)
- ptgs2b (prostaglandin-endoperoxide synthase 2b): marker via orthology, IEA based on Ptgs2 (Rno)
- rhoaa (ras homolog gene family, member Aa): marker via orthology, IEA based on Rhoa (Rno)
- rhoab (ras homolog gene family, member Ab): marker via orthology, IEA based on Rhoa (Rno)
- rhoac (ras homolog gene family, member Ac): marker via orthology, IEA based on Rhoa (Rno)
- rhoca (ras homolog family member Ca): marker via orthology, IEA based on Rhoa (Rno)
- rhocb (ras homolog family member Cb): marker via orthology, IEA based on Rhoa (Rno)
- si:dkey-1h24.6 (si:dkey-1h24.6): implicated via orthology, IEA based on Cd28 (Rno)
- spp1 (secreted phosphoprotein 1): implicated via orthology, IEA based on Spp1 (Rno)
- timd4 (T cell immunoglobulin and mucin domain containing 4): marker via orthology, IEA based on Havcr2 (Rno)
- tlr4ba (toll-like receptor 4b, duplicate a): marker via orthology, IEA based on Tlr4 (Rno)
- tlr9 (toll-like receptor 9): marker via orthology, IEA based on Tlr9 (Rno)
- tnfa (tumor necrosis factor a (TNF superfamily, member 2)): marker via orthology, IEA based on Tnf (Rno)

Further genes annotated to more specific terms (172):
abcc8b abcc9 agt amigo3 apoa1a apoa1b apoea apoeb bag1 bdkrb2 bdnf bloc1s2 c3a.1 c3a.2 c3a.4 cacna1da cacna1ha cacna1hb cahz capn1 capn2a capn2b capn2l casp3a casp3b
casp7 casp8 caspa caspb caspbl cat ccl35.1 ccl35.2 ccl38.1 ccl38.6 cdkn1bb cers2a cers2b cnr2 comp crcp creb1a creb1b crhb cyp11a1.1 cyp11a1.2 cyp17a1 cyp17a2 dbn1 egfra
elavl4 erbb2 erbb3a erbb3b erbb4a erbb4b fas fgfr1a fgfr1b fto fubp1 gc gdnfa gdnfb gfra1a gfra1b gfra3 gpx3 grin1a grin2ba grin2bb gsk3ba hgfa hgfb hmgb1a
hmgb1b hmox1a hrh3 hsd3b2 icam3 il10 il1fma il6 il6r jak1 jam3a jam3b jun kars1 kcnc4 kcnj11 kcnj8 lectin lrp1aa lrp1ab mag map2 mc4r mtor myhb
myhc4 myhz1.1 myhz1.1l myhz1.2 myhz1.3 myhz2 nefla neflb nefmb nf1a nfkbiab ngfrb nlgn2a nlgn2b nlgn3a nmnat1 nos1apa npy nts oprl1 pcna pcsk5a pcsk5b pdgfra pdgfrb
plaua plaub pmp22a pmp22b ppargc1a ptafr ptn qars1 ran ranbp1 rangap1a rangap1b rchy1 rgs3a rgs4 rpsa scn5lab septin9a septin9b serpine1 serpinf1 si:ch211-125e6.11 si:ch211-125e6.12 si:ch211-125e6.13 si:ch211-125e6.14
si:ch211-125e6.5 si:ch73-208g10.1 si:ch73-383l1.1 si:dkey-241l7.2 si:dkey-241l7.3 si:dkey-241l7.4 si:dkey-241l7.5 si:dkey-241l7.6 si:dkey-63b1.1 sigmar1 slc17a7a slc17a7b slc17a8 snw1 sod1 sox2 src tnfrsf1a tnfrsf1b trpv1 ttr zgc:172053
